Gene set: bubble DNA binding
Species: Homo sapiens
Database: Harmonizome dataset GO Molecular Function Annotations 2023
Description: Interacting selectively and non-covalently with DNA that contains a bubble. A bubble occurs when DNA contains a region of unpaired, single-stranded DNA flanked on both sides by regions of paired, double-stranded DNA. (Gene Ontology, GO_0000405)
Link: http://amigo.geneontology.org/amigo/term/GO:0000405
Set type: molecular function
Association: gene-molecular function associations from curated gene annotations
Measurement: association by literature curation

Genes (8):
ABL1, BLM, ERCC5, HMGB1, NEIL3, RECQL4, WRN, XPC
